Organism: Homo sapiens
Source: ChEA3 tissue library, pancreas
Content: genes co-expressed with the factor in samples of this tissue

Co-expressed genes (300):
WNT3A SERPINB13 FAT2 LOC102724560 GAS1 CPS1 COL6A4P1 MYC RP11-555K2.2 ERMP1 CTB-47B8.5 KRT17P3 RP11-555K2.1 KCNJ18 AC018641.7 IGHVII-44-2 SAGE1 TFAP2A SLC38A2 PPDPFL MARK2P11 HTR6 RP4-761I2.5 WARS1 MED15P8
CUBN CALML3 SERPINB3 OSR1 EREG ALDH7A1 LA16C-2F2.5 EPPK1 SEMA3A ICAM5 THSD4 KCTD15 ZNF280A SGK1 RAP2B KRT17 MOK ABCA10 UHRF2 NFU1P2 POLD2P1 DOCK11 EPHA4 IGHV7-40 AC009477.7
ADD2 RP11-864G5.1 DNER SLCO1C1 MTCYBP21 RSPO4 SIX4 GART CBY2 NT5C1A GTF2H3 PDE10A DLX1 LIPA CNOT6LP1 RAET1G RTTN RP11-550F7.1 CCT7P2 CTD-2135J3.4 AK4P3 PSPC1P1 RP11-339B21.8 RP11-331H2.4 CDC20P1
NKX1-2 RASSF10 IL27RA HOXB9 UGT1A12P NKX2-5 PKD1L1 DLG1 SLC39A10 HSD17B1P1 TPTE2P6 CHEK2 RAET1K HOXB8 FNDC10 KRT5 ANKRD50 FMNL2 SPRY4 FGF21 MRPL30 QRSL1P1 COLGALT1 SH3TC2 TRIM55
ULBP2 PALM MTND5P1 SHC3 GEMIN5 GABRD NIPAL4 RP11-666A20.3 BRINP3 DUXAP8 DRC11 ALG1L13P TPRG1 CGREF1 LAMB4 FAM86GP IGHVIV-44-1 ULBP3 FAM86JP RP11-294L11.1 SIX1 DENND10P1 NR2F1 EPGN ERCC1
EPOP PRNP RAB27B PTX3 THSD1 CAPRIN2 ADARB1 PGAP1 NUF2 ERCC6 H2AP RP11-329A14.1 GPAT3 ERI1 SRPK1 PPIAP19 CCDC68 RP11-545J16.1 RP11-96J15.1 SLC16A1 DUSP7 UBE2E3 ZNF750 PDHA1 SEMA3C
AC009487.6 JAG2 CLDN11 RP4-595K12.2 GMPS IGF2BP3 KCNIP3 MCCC2 SRGN ANKRD34B ZNF217 KRT17P6 HNRNPA1P10 MTND6P21 RRP1B CALB2 ISL2 RP11-761N21.2 TYRL AC012512.1 CTC-534B23.1 CYB5B GJB5 EEF1E1P1 SF3B3
TARBP1 NRROS DESI2 RP11-754I20.1 ADAM11 SLCO1B3 AKR1C6P ISM2 GINS4 NUP155 SERPINB9 IQCJ RP11-216L13.17 YAP1 GAPDHP14 LMNTD1 RP11-573D15.1 GPSM2 PHLDA1 HR NDC1 MBTPS2 ASS1P11 ABCC2 RP11-123M21.2
OTX1 PRPS2 TXLNG PDPR ACACA LTB4R2 NT5E RUMY3 F2R SLC5A3 TUFM ADGRG6 RP11-153M3.1 ZP3 CDCA7 EN1 OGFOD1 NUDT21 FEZ2 PTCD3 DPYD RP11-599J14.2 DHX33 RNF182 WDR3
EIF2S3 CCDC190 QRFPR CEP170 RBBP7 STK17A UAP1 PRRT4 FASN NOB1 IRX4 FAAHP1 AC011290.5 LPAR3 GS1-393G12.13 PDHX PWP2 GFM2 WDR75 NMT2 FSD1 MAK16 CALML6 NEMP2 HEATR1
CNR1 RP11-167P22.5 NBPF7P PRDM8 DENND5B BFSP1 LDHBP3 VEGFC SNTB2 PALD1 ANAPC1 SLC6A12 CCDC71L RP11-251G23.2 BEGAIN ADCY3 RP11-312J18.5 DDX47 SLC7A5 SLCO1B7 C5orf34 MAP2K2 USP10 NUP160 AKR7A2P1
RP11-178C3.8 PHLDB2 SMURF2 RGS4 NKX2-1 INTS13 RPL12P17 CASTOR1 SSR4P1 RGMB CSE1L SPTLC1P1 GNE MRPS36P5 POLR1B TMEM209 DLX4 C1QL4 NPAS1 GOLGA8H ASPM RFC3 NOTCH3 ADTRP RP11-495P10.9

Transcription factor: TP63 (tumor protein p63)
